GO term: sodium:proton antiporter activity
Species: Mus musculus
Database: Gene Ontology annotations
Description: Enables the transfer of a solute or solutes from one side of a membrane to the other according to the reaction: Na+(out) + H+(in) = Na+(in) + H+(out).
Identifier: GO:0015385
Synonyms: sodium/hydrogen antiporter activity; sodium:hydrogen antiporter activity; sodium:hydrogen exchange activity; sodium:hydrogen exchanger
Parent terms: is a sodium ion transmembrane transporter activity; is a metal cation:proton antiporter activity
Child terms with annotated genes: L-glutamine, sodium:proton antiporter activity (2); L-asparagine, sodium:proton antiporter activity (2); L-histidine, sodium:proton antiporter activity (2); neutral amino acid, sodium:proton antiporter activity (1)
Aspect: molecular function
Evidence codes: IBA biological aspect of ancestor; IDA direct assay; IEA electronic annotation; IMP mutant phenotype; ISO sequence orthology; ISS sequence or structural similarity; TAS traceable author statement

Genes annotated directly (13):
- Slc9a6 (solute carrier family 9 (sodium/hydrogen exchanger), member 6): enables, IDA PMID:17005858; IEA; IBA
- Slc9a2 (solute carrier family 9 (sodium/hydrogen exchanger), member 2): enables, IDA PMID:10666043; IEA; IBA; ISO
- Slc9a1 (solute carrier family 9 (sodium/hydrogen exchanger), member 1): enables, IDA PMID:10666043; IMP PMID:23677982; IEA; IBA; 2 more
- Slc9a8 (solute carrier family 9 (sodium/hydrogen exchanger), member 8): enables, IDA PMID:15522866; IEA; ISS; IBA; 1 more
- Slc9a3 (solute carrier family 9 (sodium/hydrogen exchanger), member 3): enables, IDA PMID:10666043; IEA; IBA; ISO
- Slc9a4 (solute carrier family 9 (sodium/hydrogen exchanger), member 4): enables, IEA; ISS; IBA; ISO
- Slc9a9 (solute carrier family 9 (sodium/hydrogen exchanger), member 9): enables, IDA PMID:17005858; IEA; IBA
- Chp2 (calcineurin-like EF hand protein 2): enables, ISO
- Slc9c1 (solute carrier family 9, subfamily C (Na+-transporting carboxylic acid decarboxylase), member 1): enables, TAS; IEA; IBA
- Slc9b2 (solute carrier family 9, subfamily B (NHA2, cation proton antiporter 2), member 2): enables, ISS; IEA; ISO
- Slc9a7 (solute carrier family 9 (sodium/hydrogen exchanger), member 7): enables, IEA; ISS; IBA; ISO
- Slc9a5 (solute carrier family 9 (sodium/hydrogen exchanger), member 5): enables, IEA; ISS; IBA; ISO
- Chp1 (calcineurin-like EF hand protein 1): enables, IMP (occurs in membrane raft; directly positively regulates hyalurononglucosaminidase activity) PMID:23904602; ISO PMID:34108458

Further genes annotated to more specific terms (2):
Slc38a3 Slc38a5
